Organism: Rattus norvegicus
Source: DrugCentral

Targets (5):
- Hmox2 (heme oxygenase 2): pIC50 5.3; enzyme
- Pgrmc1 (progesterone receptor membrane component 1): pKi 6.71; membrane receptor
- Adra1b (adrenoceptor alpha 1B): pKi 5.102; gpcr
- Adra1a (adrenoceptor alpha 1A): pIC50 4.88; gpcr
- Htr1b (5-hydroxytryptamine receptor 1B): pKi 4.389; gpcr

Compound: terconazole
